# TCF7L2 HEK293 HG19

Organism: Homo sapiens
Source: ChEA3, ENCODE ChIP-seq library
Content: genes bound by the factor in one ENCODE ChIP-seq experiment

Putative targets (1826):
ZC3H12C, PUM3, SAMHD1, PDK4, GNAL, PHLDA3, CBY1, EPB41L4A-AS1, PRIM2, CCND2, DDRGK1, LRP1B, ERAP2, DNAJB6, BCL2L13, BAMBI, ABCD2, LYPLA2, SOS1, KLF6, TCHP, TCEAL1, TRIO, UBQLN2, ZNF503,
LAMA3, SMAD3, SLC16A1, CASD1, LYSMD1, CXCL5, ST7-OT4, FZD3, KCNG1, HEY1, TRAPPC5, CCDC97, TMEM177, SERPINB6, SPRY2, SNRPD3, MKKS, ZCCHC12, SNX14, TGS1, DACH2, TCERG1, PDE10A, INTS9, ZBTB10,
FAM43A, HOXA4, ADK, EIF3B, LARGE2, SSBP3, KCTD7, XKRX, NKTR, CD55, DISC1, FGF8, TRA2A, TAX1BP1, JRKL, YY1AP1, AP3M1, OAF, ZYG11A, KIT, HTR2B, SPRED2, FNIP1, PARP1, EMG1,
ARHGAP5, USP1, CCNJ, FOSL2, SKP1, ATP6V1A, CSNK1E, MIR100, SMG7-AS1, PPP1R13L, SNRPC, AP1S2, HNRNPD, RPL21, RNU4ATAC, PRDX2, SERPINB1, CEP89, SELENOP, DCLRE1B, EFR3B, TRAF3IP2-AS1, RBSN, ASPN, BMP2K,
PHIP, PMVK, CBL, ABCA4, TRA2B, OOEP, MARCKSL1, NUDT9, UBL7, MARCHF5, TIPARP-AS1, JUN, RPS27, ACTR1A, SCYL2, AKT1S1, IGDCC3, EEF1D, ZNF526, COLEC12, PDIA3, EIF4ENIF1, FKBP10, TRIP13, VEGFA,
EWSR1, TRPS1, GLYR1, SMAD6, IFFO1, DGAT2, FAM76B, IRAK4, SLITRK3, LSG1, FBXL8, FGFBP3, GLS, MIR4258, TCEAL8, OTULINL, MOB4, GET3, SPAG4, TIAL1, FOXB1, UBQLN1, CERK, NDUFB1, PIM1,
PRPF40A, CREG1, SMG7, IGBP1, MRPL52, AXIN2, MARK1, CISD1, MAGOH, ARID3B, ZNF451, SGPP1, COX20, SLC4A2, KCNH8, DKK1, REXO4, ZNF204P, MGAT4A, ENC1, UCHL3, SMC3, CSNK1A1, SLC39A8, HAUS8,
TAAR2, SUPT4H1, FOXQ1, ZNF689, KIF2A, SNAP91, FZD1, POLR1A, NANOS1, MIR4779, DOK1, FHOD1, DOCK11, PPP1R14C, ISM2, NEUROG1, FGD6, TLL2, NUP155, H1-4, STK38, VGLL3, HAND2, UGP2, CLSTN3,
PKNOX1, DDX20, OS9, PRKG1, NTMT2, ROBO2, NRP2, CALHM5, SNAPC3, MTARC1, AMOT, NELFCD, RHEBL1, RBM10, BCS1L, QPRT, IKBKE, THAP4, TSHZ3, PEX3, DTD1, AR, YOD1, DENND4A, ING1,
RMRP, SRGAP3, ANG, PTCD3, DLX2, AGPAT4, NRG3, CLIC4, TIPARP, EHMT1, MPC2, ANKRD44, FZD10-AS1, BHLHE40, ASNSD1, VCAN, MCUB, DRC9, NDUFS4, RRAGA, BRD3OS, FRAS1, PPIH, ZNF219, USF1,
PPAT, SSTR4, KCNN1, THOC2, CDKN1B, APLF, MASTL, N4BP1, INKA2, TMEM33, HTR3B, TIRAP, METTL23, COL18A1, ZBED5, TXNDC17, RFX1, CCDC88A, FRAT2, CHD2, CLCN4, ZFP37, PIP5K1A, UBAP2, COL4A6,
IST1, MAP3K7, TCF21, FAM53C, IER5L, TUBA1A, C2CD2L, PPP4R2, IGF1R, E4F1, NBPF1, NKIRAS1, NUDT3, N4BP2, TIMM17B, BMPR2, ZNF441, ARHGAP24, PLS3, PEAK1, CHMP4C, ETV2, LRP2, TNRC18, RAB7A,
NOTUM, TMED6, DNAH7, MALAT1, NAP1L1, CALM3, CPOX, SHC1, ZNF585A, NKIRAS2, KCNH2, PIAS1, MIR196B, CDH2, NDRG2, H3C12, HES1, TMEM165, DNAJC7, CDK6, SYDE2, COQ4, HDAC4, ATF1, PLCG1,
CALHM4, TBX6, BIRC6, ARID5B, RGS16, EIF1AX, CPPED1, ZNF443, MAF, ZNRF3, TREML4, ANKIB1, SLC6A15, ARID2, RPL22, MARCHF10, KNTC1, RUNX3, DHRS3, TSHZ1, GRB10, TMEM41B, SKA2, TUBGCP5, CDK15,
RFX3, SEPHS1, SHC3, NKAIN2, ALG10, MIR542, WDR44, FLCN, SLC7A6, PHLDB3, HEXIM2, ZNF799, MC1R, PALS1, DUS3L, GJA1, SDK2, PPIL1, MIR30A, PRDM10-DT, CSTF1, PHF5A, SFTA3, MYO10, AP3M2,
ING3, JPX, UIMC1, MIR1305, HSPBAP1, OTX1, CALM2, CNNM2, CWC27, LCOR, KIF13A, KLLN, RBP5, FBXO48, UPRT, UTS2, RCC2, MND1, MRPL16, HYAL2, BRINP3, GTF3C2, EXT1, NMT1, HUS1,
CCT2, CYB5R4, TCF3, MSRB2, NENF, NHLH2, RNF139, GGH, CRABP2, GOLIM4, MIR4634, FAIM, RNF2, KCTD2, VGLL2, EXD2, NSUN4, STC2, RBM48, ZBTB18, CDK1, RASSF9, NFATC3, ACVR1C, HNRNPLL,
CSRP2, CDK5, AMD1, SLITRK5, CPEB3, ASPM, MIR636, MLLT6, H2AX, SULF2, PLCD3, AGFG2, MIR22HG, PIK3R3, PEX13, DCXR, PPP1R9A, HES5, HOXC5, ZNF675, THAP9, FRMD6-AS1, YWHAQ, ZSCAN9, PTENP1,
TUT4, BDKRB2, CDKN2AIP, MIR3913-1, FZD10, LUC7L3, TBC1D17, NALF1, RAB3IP, EPHB3, BMI1, MPDU1, SLC25A28, MARCKS, SCNM1, EIF2B4, CLK1, SEMA3C, WDR87, TIAM1, SARS1, LYPD1, MIR615, AFG1L, CKAP2L,
TBCD, PDLIM1, COL13A1, LRIG3, ZKSCAN5, DCP1B, VIM, ZNRD2, SSR2, IPMK, SCT, HOXB9, PLEKHA8, AGPAT3, ACP3, TBC1D4, FN1, RPL15, DUSP10, ATG2A, TRMT13, LRRC41, RNF24, GRK4, RO60,
PWWP2A, SRGAP2B, EYA4, DIAPH2, CDCA7L, DNAJB4, ATOH8, KIF5C, TTC1, PTEN, CDC40, AZIN1, NAMPT, EGFLAM, CDK5R1, NR4A2, MED13L, GXYLT2, H2AC21, MIR148A, POLR2L, SLC30A1, MIR3939, PSMB7, RNF125,
PIN4, ARHGAP4, RBMS3, HDAC2, SV2B, LMBR1, FABP2, SPAST, HS2ST1, CAMSAP2, TSKU, QPCTL, CSNK2A1, POLR1G, NR1D2, GALNT7, AFAP1L2, ZNF425, QRSL1, MAP1B, POLH, FUNDC2, HEXIM1, ALX1, MIR4734,
MAP3K5, ZNF608, GATAD2B, ANTXR2, PTGR3, PLA2G7, BCL11A, DHX15, ZNF775, ZMIZ1, DPF3, TP53, HS3ST3B1, MED1, HPS3, PRKAR1A, HMGA2, GABRA3, GFM2, H2AC20, IRAK1BP1, USP5, SCFD2, TLE3, LIN9,
NPTX1, TOMM34, H4C16, SLC7A11, C20orf204, MET, STK3, DSC3, CKAP5, ZNF682, PLPP6, BRAT1, SCML1, PBRM1, RANBP9, BIN1, COL4A2, FLRT2, ADGRL2, MAML1, CBX3, CPEB2, FOXP2, RTKN, ISL1,
CCDC82, CLASP2, ANO6, TADA1, SMARCC1, MIRLET7I, CALCOCO2, UTP14A, TAF1B, POU4F1, LINC00273, EXOSC10, MAPKAPK3, MIR3648-1, USP9X, NFKB1, TBX18, SCARNA2, COL4A5, RBM6, KLHL26, MRPS28, SPINK4, ALDH1A2, LRIG2,
CDK17, RPP30, MFSD11, RPRD2, ANO5, RARB, REV3L, HSPA4, SMC1A, NKX6-1, HOTAIRM1, TBL1X, CCDC107, XPO1, CDC45, ETNK1, ZNF688, ZNF503-AS1, EZH2, CHST15, NSA2, HOXA5, TMBIM6, GJB7, CDKN2C,
UBR4, MESD, PAICS, MYPN, FIGN, IDH1, SULT2A1, MIR4646, CFAP97, ST7, TP53INP2, GPR149, CITED2, MSX2, ACO2, NDUFA6, DDIT3, DUSP3, PBLD, EPAS1, HOXD8, MREG, LIPI, FPGT, MEOX2,
NTPCR, ANKRD46, IL17RD, PYGO1, SMPD3, RIBC1, NUF2, GLB1L3, ZNF300, TTYH2, ZNF615, MRM3, ABHD2, GADD45G, NARF, GABPA, KIAA0753, ACTB, JMY, AAGAB, CHST11, MLLT10P1, HCFC1, ZRANB3, B3GALNT2,
CECR3, PRPF38B, PRDM10, GORAB, EGR3, CNPY3, PITHD1, PRR19, PLEKHA5, ZNF568, LRP1, EIF4E, MAPK14, DDB1, MYRIP, SRD5A3, ADAMTS3, CADPS2, CPD, BRWD1-AS2, PQBP1, METTL4, SDK1, CENPH, SEPTIN7,
PTPRK, SINHCAF, PFDN4, ARNT, FPGT-TNNI3K, KLF5, DACH1, NRARP, GULP1, ZNF747, ID3, SSH2, TCF7L2, NEO1, TRPC1, MAP3K9, ST7-AS1, PCSK5, ZBTB11, NRAP, NECTIN3-AS1, ZNF142, ZFAND3, GSTCD, MOCS3,
CDK16, ANKRD30BL, PUS10, S100A10, SCRT2, OTUD5, CDKN3, ODAD2, SNX15, HTRA2, TFAM, NRBP1, NFE2L2, SRSF2, ARHGEF12, FOS, SOX14, BRD9, KCNJ13, H2AC11, SHISA3, MPP2, RHOBTB3, TMEM192, PDE5A,
ITPR1, TMOD1, HSPA14, PKP2, MCL1, CRIP2, JMJD1C, DLST, POU3F3, NBAS, LRRC58, H2BC5, GNAI1, ACBD4, INSL4, TTI2, TRIB1, EDN1, PHC1, ZNF569, TIMM22, METTL16, MGRN1, GSE1, WASF1,
RNU11, BAK1, DCPS, GOSR2, RRN3P1, TPRA1, TMEM37, PRCP, MIR3193, HEXB, LIN7A, SLN, ELOVL5, SRSF11, CUL3, FJX1, GABRB2, SLC35E2B, USP37, CCND1, PLCH1, SGK3, HOXB4, ZNF350, PANX1,
CPXM1, PTPN4, H1-0, PCDH7, CTIF, ZNF248, GDPD3, GNL3, TASOR, CEP126, CECR2, SHOX2, FDFT1, SLC35E4, SPAG5, KNL1, POGK, CEP57, PSAT1, CREB3L4, PARK7, BAZ2B, RNF145, PPP1R7, PACSIN2,
NIPAL2, HDAC8, MDM4, MORC4, ZNF503-AS2, UFD1, MIR663A, INSM1, SH3PXD2A, SLC39A1, PPOX, SUZ12, SOCS2, ARG2, BUB3, RNASEH1, PRKAB2, PCBP1, ZNF48, UQCRH, CATSPER2P1, PPP1R2, ACBD3, RSRC2, SRCIN1,
H4C8, ZNF292, ZEB2, TIGD5, TADA3, CUX1, PRKAG2, DLG1, ATP5PD, ZNF614, GTPBP2, GTF2IRD1, PRR11, NTNG2, AMOTL2, ACTR3C, ARHGAP10, ZNF484, RBPJ, SOX11, SPEN, PAFAH1B3, KLF7, CDCA3, ZNF563,
CCNG2, ZNF449, HOXA9, AK3, DR1, ASB13, SCAF11, KLHDC10, LCA5, CUEDC2, PTPN14, SYMPK, FMN2, MRTFA, DCAF6, PPM1K, LRRC10B, ATP5PF, HNRNPA3, MIDN, PRTG, PLEKHF1, AASS, LGR5, ZSCAN23,
NDC80, IMMT, ATP5MG, SRSF6, KCTD15, FGF19, DHRS4L1, LRRC61, SPC24, H4C4, MDH1, STK35, MRPS11, TKFC, DISP3, TRADD, MRPL46, SLC38A8, ZNF703, XK, RBM41, MIR3123, MTX3, ZNF827, WWP1,
IRAG1-AS1, UBL5, CENPN, SS18, SYPL1, MAP2, CYP4X1, CDCA7, SASS6, POLR2A, BNIP1, AUP1, PEX1, MTSS2, RPL27, RWDD1, TINF2, ZNF585B, GLI3, ZNF823, LYRM4, ITGB5, NR6A1, FBXO8, GRID1,
MTRF1L, STIL, PPID, GNG12, AMFR, SNRPD2, HMBOX1, AGK, PSMC3IP, ARID4B, BTAF1, ZNF521, SEC24C, EMX2, SRSF7, TTC23, BCCIP, DPM1, TMEM123, COQ5, COL27A1, ARMCX5-GPRASP2, PTCD2, ACTR1B, CD320,
MIR4799, CENPO, CLTC, ATPAF2, THAP10, ABCB7, APOLD1, RAB12, WDPCP, RNF5P1, RPRM, SPATA17, ATR, TNPO1, MAT2A, WDR12, LRP6, TM2D1, OGT, DNAJC6, ATOH1, LAMTOR2, EPHA7, ZBTB20, WTAP,
RNF19B, AP4B1, MAP3K1, PDE4A, PLCB4, LIN28B, COMTD1, GAS1, CEP63, CDC14A, NR2F1-AS1, SNX16, RPS26P11, QSER1, ABTB2, JMJD6, SCMH1, NYX, H3P6, MTCL1, LTK, TLE6, ZNF398, SHISAL2B, ARHGAP29,
GUK1, ANGEL2, ZSCAN12, CHD9, XPO5, GLOD4, SPAG16, MYCL, RPSAP52, MIR4488, SLC11A2, ZEB2-AS1, PRKDC, SLC25A12, SRP54, MAML3, RBMS1, MRPS27, FDXACB1, ZNF335, TNC, GSTA4, ZNF280D, MLLT3, GLIS1,
IKZF3, TOM1L1, DEPDC4, LRRC40, SOX4, HEBP2, TRMT1L, STARD4, RAP1GDS1, THSD7A, SLC44A1, NBPF3, KDM5C, MUC1, MIR3157, PSMA6, PRDM4, MBD6, LIN54, FOXF1, ANP32A, PER2, SH3RF2, EIF1, TRAF4,
RRP1B, AHI1, MCTP1, PSMB1, IRF2, HINT3, RPL21P28, GRM4, NKD1, TSHZ2, OR7A10, VPS13C, NUDT13, CGGBP1, POLDIP3, WASF2, PAM, GARIN5A, LINC00339, ROR2, SCRN1, TTC38, ZHX1, MCM4, ISLR2,
GPM6B, DUT, JPT2, NXF1, FBXO36, HOXA11-AS, HMCN1, CRTAP, COPS4, SOX12, LRRC1, ATP1B1, SLC2A4, TRUB2, SP9, RTN4IP1, SPPL2A, SLFN5, WDR18, GPR161, AKIRIN2, CYP1B1, FARS2, SLC9A9, ABCA12,
LANCL1, IGF2BP3, EMX2OS, TPBG, RPL34, YAF2, ARPP19, MIR3666, PEX26, DDX5, HNRNPUL1, DNAJC27-AS1, PTPN13, SIX4, NHLRC2, ZDHHC5, AMBRA1, BTN2A2, LAMP3, MCOLN3, STIM2, MLLT10, CDADC1, MIA2, HSPB6,
ASF1A, SNORA13, HECTD1, CDK12, PROX1, ZNF570, NFKBIZ, MIR3913-2, PIP4K2B, GPATCH2, AP2B1, AUTS2, LARP4, CENPP, MEIS2, PHRF1, EPHA3, CEACAM21, TNFRSF19, RNASEK, COPS7A, UBA3, FBXL20, THAP1, COBLL1,
PRPF8, ARSB, NUDT15, RELL1, RPL35A, ALS2, RHBDD3, DNMT1, ATF2, H2AC6, ATP1B3, UBE2D2, ATP2C1, TNFAIP8, RNFT2, EVI5L, SNAI2, CISH, FIP1L1, ANAPC13, TBP, WDR83OS, ZC3HC1, WDR81, PTGFRN,
EFNA1, PBX1, BUB1, UQCRC2, PEMT, MTR, IGFL4, UBALD2, ARPC4-TTLL3, MYC, SIX1, RNASE4, TBC1D9, CIPC, CPEB4, ST6GAL1, MICAL1, DUSP6, CDKN2A, TMEM60, ENHO, KIFAP3, DCLRE1A, TMEM170B, PNMA1,
PPP1R3E, DSP, OSTC, ARL6IP6, VIT, PPP2R5E, NUP98, CEP95, CD164, ZNF432, EIF2D, AGPAT1, LMLN, ANKRD13A, NUDCD3, HIVEP1, HSD17B12, PASK, RPL12, MGST3, LUC7L2, CXXC5, RNF44, CKS1B, EXOC5,
XIST, SYNCRIP, CLCN3, HOXD11, ATG4B, CNOT8, EEF1AKMT2, AFF1, NDC1, ZWINT, UBE2Q2, LHX4, RPL19, SPIN4, LRRIQ3, AHI1-DT, RPS25, KBTBD8, BCL11B, SLC37A3, RANBP1, PKIA, SPAG5-AS1, CREB3L2, SRSF1,
FAM86C2P, SOS2, PDIA4, PEX12, CYP1A1, PSD3, UBE2J1, WDR74, CHRAC1, SLC25A36, KDM5A, RNF11, AMDHD1, HAND2-AS1, PPP1R12B, HCG18, SWSAP1, CCNG1, ZCCHC14, DTNA, LHFPL1, ALG5, ARMCX5, CXCL8, HIF1A-AS2,
LIG3, LRRTM1, COA4, FBLN1, KDM1A, CNOT1, SIX2, SHC2, LETM2, COL4A1, PICK1, KMT2A, USP22, MRPL1, CYB5A, NEK2, CLDN7, KLF12, AGTPBP1, IPO8, SORBS1, HOXB8, RUFY3, HBP1, AP4S1,
CDCA8, H2AC12, PHOSPHO1, HOXB2, CDNF, PTPRG, SSR3, MIR31HG, CALCB, SARM1, SHB, PATJ, LAGE3, QSOX2, PRR14, RCAN3AS, IDI1, ARHGAP31, LMO4, VEZT, DDX3X, HOXB7, SLC29A1, GLA, PLEKHA8P1,
AKR1B1, ZIC2, GYPC, H4C5, NDUFB11, ZNF837, BRWD1, MAGED2, ZNF143, AP2A1, KLHL42, ZNF613, MAPRE2, TBXT, LRSAM1, STXBP5, POLG, PELI1, MYO1B, SLC19A2, PHB2, CEP43, COL2A1, BATF3, ADAMTS1,
SUV39H2, REST, CHEK1, FMNL2, ACTRT3, MPPED2, NOL8, CHRNA9, KHSRP, HAX1, ZBTB2, WRAP53, SLC38A2, MNX1, APTX, NAA50, WWTR1-AS1, ALCAM, VTN, RP9P, PCGF1, ZNF175, DGKD, TOGARAM1, SP5,
RAMP1, RBM15, SH3BGRL2, H4C3, INO80C, PRDX5, NDNF, SUFU, TLE4, LRRC49, H2BC12, MSL3, GNB1L, NVL, ANK2, TOR1AIP2, SIPA1L3, RABEP2, BCAR3, SLC2A1, ECI1, NFATC4, PRSS41, UROS, NFIA,
ARHGAP20, ST6GALNAC3, PHLDA1, BCL10, MUC15, NOG, PATL1, G0S2, UCHL5, TMEM59L, CEP44, INTS6L, DCAKD, TSEN2, SOX5, NDUFS8, EPS15, KAT5, PHB1, HERC5, YME1L1, AKT2, CPSF2, SELENOF, RAVER1,
DPP9, COQ7, ZNF793, GGPS1, KCNK2, REPIN1, LAPTM4B, NOS1AP, NUP50, SGPL1, SRSF3, CLOCK, BHLHE22, STC1, KBTBD2, LEF1, GPAT4, TMEM168, IQCH, TSPAN12, KRIT1, APCDD1, MNX1-AS1, TNRC6B, PGAP2,
MNT, TRMT112, TARDBP, GADD45A, SH2B3, GEMIN8, PANK1, PURB, SREK1IP1, UXT, ZSWIM5, OTUD4, HNRNPA2B1, OLFML2B, ZNF428, DCP2, RNASEH1-DT, HNRNPH3, SMARCA2, UBE2I, ALG10B, SIDT1, NR1D1, KDM7A, MIR4739,
MAFB, LPIN1, BMP2, GCNT2, PERP, TMX4, SMPD1, NDST4, ATP11C, ALG9, NCAM1, MXI1, DNAJC9, SIN3B, DDX54, PAXBP1, RPL37, NFYC, UBQLN4, FAM204A, INCENP, FAM89A, BCL9, ORC2, LRP4,
FBF1, HSD17B11, FYN, RRBP1, KREMEN1, RHOBTB1, CCDC39, GCAT, POLD3, LINC01122, RBM25, YTHDF2, TTLL7, HOXA1, APPBP2, H2BC11, MOSPD3, ADAMTS9, DCP1A, HNRNPH2, UBASH3B, PNPLA2, PHTF2, BCL6, UBC,
SPTSSA, RIPK4, ASS1, USP49, TMEM106B, PCBP2, H2BC21, PLD1, TCF7, DIS3L, TSPAN4, MIR215, CDC5L, TBX3, TAF8, TMEM98, HOXB3, MIR944, RNF141, MINDY2, BBS9, ID2, PGAP1, PON2, PCBP1-AS1,
RMND1, HSD17B4, GPR108, SNAPC4, ID1, EIF3F, TES, CCDC38, FAM86C1P, BPIFA4P, SNX17, CXXC1, GPR137B, PNLIPRP2, DIAPH1, ZCCHC3, HIVEP2, TAGLN2, TMEM68, SWT1, TLE2, MIR301A, SMOC1, CLASP1, TLX3,
MIR935, GATA4, FOXA3, SLC25A10, YAP1, CXADR, MAN1A1, POFUT3, STRN3, PUS7L, BACE1, MIR194-1, RCOR3, CSTF2, RBBP9, HOXC6, NUP160, CARF, PAAF1, GATA6, FAM3C, FOXJ1, SLC35E2A, GRID2, ATF3,
NOCT, MAP1S, ENTREP2, CDIPT, MTF2, CPS1, EXOSC8, NECTIN3, TMEM187, JDP2, ADAT2, TBPL1, STS, OGA, HOXA10, PLPPR1, PDLIM5, TOMM22, GIPC2, ADAMTS9-AS2, CNIH4, OGDH, MIR3175, KLF4, TAF15,
KAZALD1, MIR10A, R3HDM1, HOXA11, FANCI, DAP3, TMEM51, DCAF8, TRPM6, GLDC, PTRHD1, PKDCC, CHML, DUSP4, ABCD3, NOP14, MIR17HG, ZNF81, EPHA5, TRDMT1, OLMALINC, ZNF436, CMTM6, ZNF829, PCOLCE2,
H4C2, ASH1L, MIR933, OGG1, TRMT2A, ABCB4, KIF5B, FTL, H4C1, ITGB1, RFX6, ZMAT3, CCDC77, SP8, RSRC1, RP1L1, NEUROG2, ZDBF2, DENND2C, SAMD13, NELFA, DNAJC27, SEC22C, RGS5, RBM47,
SLC25A14, SASH1, CNOT9, DYNC1I2, PCNP, DEGS1, H3-3A, JARID2, ZSWIM6, MDC1, AP5M1, UBN1, VMAC, FSCN1, CITED4, LMAN1, RPTOR, MIR4429, FKBP14, TMEM161A, ELK4, NDUFA11, COL25A1, FZD9, TCP11L1,
AQP11, MS4A8, FLVCR2, CABLES1, ACOT9, NKX2-2, TRAPPC4, GRB7, SMURF2, WNT7A, P3H4, HSF2BP, LSR, FGF18, ZNF438, GPC6, FZR1, EVX1, HOXA6, FSTL1, ZNF649, H1-2, VIL1, MYO9B, H3C1,
SMAGP, SNX5, MRPS15, NAB1, ZFHX3, PLEKHA7, ZBTB4, MIR92B, ATXN7L3B, KRABD5, CDKN2B-AS1, MT1X, AURKA, ATP13A1, USP34, ELAVL2, TRIP12, NR2F1, EDNRA, USE1, UCHL1, LYST, ADAT1, CSTF3, IL17F,
PRKCI, DUSP5, INTS4, HOXC4, FOXP4, GREB1, PAIP2B, ARPC4, ETV6, PSMD8, ROCK1P1, LRRC28, VPS33B, HYMAI, RCAN3, SMARCA4, LIX1, SLC49A4, MIR663B, SIAH1, RNU12, OPA3, PODXL, MIR3143, LDLRAD3,
HOXB5
